Organism: Homo sapiens
Source: Human Reference Atlas ASCT+B tables
Organ: allen brain
References: Siletti, Kimberly et al. 2022. "Transcriptomic diversity of cell types across the adult human brain." bioRxiv. https://doi.org/10.1101/2022.10.12.511898; https://doi.org/10.1101/2022.10.12.511898

Gene markers (3):
- ADAMTS12 (ADAM metallopeptidase with thrombospondin type 1 motif 12)
- CASQ2 (calsequestrin 2)
- AC092684.1

Cell type: Thex_450, allen brain
Located in: thalamus
